Compound: guanfacine hydrochloride
Species: Homo sapiens
Database: DSigDB
Evidence: approved drug, ChEMBL activity

Targets (1):
- NFE2L2 (NFE2 like bZIP transcription factor 2): Potency 8199.5 nM
